Organism: Homo sapiens
Source: ChEA3, ARCHS4 co-expression library
Content: the 300 genes whose expression follows the factor's most closely across public RNA-seq samples

Co-expressed genes (300):
OGFR, PARP10, LRP10, SBNO2, ZBTB7B, GNB2, NADK, TMEM259, HLA-A, SECTM1, EFHD2, GRK2, RAB43, VASP, TCIRG1, SHKBP1, MVP, LMF2, TNFRSF1A, MBOAT7, TRIM25, CSK, MAP3K11, ZYX, NUCB1,
ZNF865, STAT6, FBRS, RAB5C, HLA-B, ARFGAP1, TAP1, MOGS, SHISA5, ARAP1, ARHGEF1, ABCA7, CSNK1G2, NBEAL2, PPP6R1, WAS, ZDHHC18, CYBA, GNAI2, SDF4, HELZ2, ABTB1, LY6E, PGAP6, HLA-C,
GRINA, PPP1R12C, NCF1C, RARA, MED25, PKN1, UNC93B1, SH3BP1, PXN, RAB1B, PPP1R18, GMIP, IRF7, GSDMD, CTDSP1, TFE3, PCNX3, ARHGAP27, MARK2, MINK1, GPSM3, DNM2, IMPDH1, ICAM3, ADGRE5,
NCF1, CORO1A, PHC2, CIC, TYK2, R3HDM4, XPO6, ANAPC2, SIPA1, MGAT4B, ARRB2, ERF, FMNL1, LASP1, ARHGAP45, TGFB1, EHBP1L1, ISY1-RAB43, CXCR1, SPI1, ADAM8, MSRB1, SLC2A4RG, FLOT2, NFAM1,
PNPLA6, TNFRSF14, ELF4, CORO1B, PRKCSH, SLC38A10, EML3, LENG8, PML, ANXA11, CANT1, RXRA, EPS8L2, BCL3, SUN2, CEACAM3, ABHD17A, CLASRP, CAPN15, LRCH4, HLA-E, GRK6, SH3BP5L, FASTK, CLCN7,
ZNF787, LSP1, PLXNB2, UPF1, CAPN1, PITPNM1, SLC16A3, RGS14, PRKD2, RPS6KA4, OAS3, TAP2, HDAC10, APH1A, PPP1R9B, SEPTIN9, FLII, RAB35, P4HB, DCAF15, LILRB3, TLE5, NAPA, SNRNP70, NCF1B,
BAG6, ESRRA, ARHGDIA, PBX2, CTDNEP1, ARHGAP4, MAP2K2, LGALS9, MKNK2, MYO1F, TSC22D4, INO80E, FAM157A, GAK, IFITM2, NDOR1, RNF167, GAA, MLLT6, ZMIZ2, ARHGEF18, SAP25, ZNF467, TYMP, WDTC1,
PACS1, AKT1, CHPF2, ARHGEF2, KHNYN, INF2, HCK, RIN3, INPPL1, FGD3, FAM193B, SLC75A1, RALY, TEPSIN, RAC2, MMP25, BTBD2, S1PR4, FPR1, YPEL3, ARRDC1, INTS1, SCAF1, SLC12A9, ADGRG3,
TRIB3, CFP, TNFRSF10C, DHX34, TRABD, TPD52L2, RNF31, MOB3A, UNC13D, AP5B1, ATXN7L3, ATG16L2, STK40, CEBPB, MBD6, NELFB, SCYL1, SART1, CENPB, FRAT1, ARHGAP30, DPP7, FBXW5, TNIP1, ERGIC1,
RPS6KA1, SZRD1, NOP53, LIMD2, CYTH4, GRAMD1A, SIGLEC5, TNRC18, TMC6, CHMP4B, RHOG, MIB2, U2AF2, ZSWIM8, ULK1, ZNF598, MAFK, RHOT2, SSH3, KLF16, STXBP2, MED15, KIAA2013, HDAC7, TRAF7,
WASH2P, ATP13A1, RGS19, BCL9L, SLC4A2, RFNG, UBALD2, AP5Z1, LRRC25, CXCR2, OAS1, OAS2, FFAR2, CAPNS1, EGLN2, DOK3, CPSF1, RGL2, FLOT1, MGAT1, CPTP, GRN, PFKL, SBF1, LGALS3BP,
IL4R, SMAP2, TAGLN2, REPIN1, IFITM3, TBC1D10C, STX10, RRBP1, AKNA, REXO1, PRKCD, DGCR2, PTPN6, SF3A2, FGR, FURIN, CCDC88B, FCGR3B, NCF4, CSNK1D, OSCAR, TAOK2, CNN2, IFI35, DBNL

Transcription factor: RBCK1 (RANBP2-type and C3HC4-type zinc finger containing 1)
